Disease: Choroidal Neovascularization
Species: Homo sapiens
Database: Rat Genome Database disease ontology annotations
Description: A pathological process consisting of the formation of new blood vessels in the CHOROID.
Identifier: DOID:9001044
Synonyms: Choroidal Neovascularizations; Choroid Neovascularization; Choroid Neovascularizations
Parent terms: is a choroid disease; is a Ocular Neovascularization; is a Neovascularization, Pathologic
Child terms with annotated genes: Choroidal Neovascularization, Experimental (3); Polypoidal Choroidal Vasculopathy (9)
Evidence codes: EXP inferred from experiment; IAGP association of genotype and phenotype; IDA direct assay; IEP expression pattern; IMP mutant phenotype; ISO sequence orthology

Genes annotated directly (41):
- FLT1 (fms related receptor tyrosine kinase 1): treatment, IDA PMID:10849558; ISO PMID:23804076; ISO PMID:23977149
- MMP2 (matrix metallopeptidase 2): treatment, ISO PMID:21666238; ISO PMID:25314292
- ICAM1 (intercellular adhesion molecule 1): ISO PMID:20497436
- C5 (complement C5): ISO PMID:16849499
- CCR3 (C-C motif chemokine receptor 3): IEP PMID:19525930
- HLA-B (major histocompatibility complex, class I, B): susceptibility, IAGP PMID:19728932
- TYMP (thymidine phosphorylase): ISO PMID:12556409
- MMP9 (matrix metallopeptidase 9): IEP PMID:17304258; ISO PMID:12368198 | treatment, ISO PMID:25314292
- HGF (hepatocyte growth factor): ISO PMID:19013152
- STAT3 (signal transducer and activator of transcription 3): treatment, ISO PMID:17525280; ISO PMID:23094067
- F7 (coagulation factor VII): ISO PMID:19357351 | treatment, ISO PMID:19357351
- LOXL1 (lysyl oxidase like 1): ISO PMID:18296663
- CFB (complement factor B): ISO PMID:16849499
- IGF1R (insulin like growth factor 1 receptor): treatment, ISO PMID:19032681
- NRL (neural retina leucine zipper): IAGP from ClinVar PMID:25741868
- VEGFB (vascular endothelial growth factor B): ISO PMID:19369214
- LEP (leptin): ISO PMID:25380250
- IL2 (interleukin 2): treatment, IEP PMID:19262441
- BMP4 (bone morphogenetic protein 4): ISO PMID:21411747; ISO PMID:22392094
- IKBKB (inhibitor of nuclear factor kappa B kinase subunit beta): treatment, ISO PMID:24489934
- CCR2 (C-C motif chemokine receptor 2): ISO PMID:22205983
- CFH (complement factor H): IAGP PMID:22536038; IAGP PMID:22678500 | treatment, IDA PMID:23258212
- ITGAV (integrin subunit alpha V): ISO PMID:15287373
- CCL2 (C-C motif chemokine ligand 2): treatment, ISO PMID:17389519
- PTCH1 (patched 1): ISO PMID:21063852
- SERPINF1 (serpin family F member 1): IEP PMID:16490490; ISO PMID:15312607 | treatment, IDA PMID:19850839; IMP PMID:11424092; IMP PMID:12037010; 1 more
- ADIPOQ (adiponectin, C1Q and collagen domain containing): ISO PMID:16689928 | treatment, ISO PMID:17466298; ISO PMID:22633972
- HTRA1 (HtrA serine peptidase 1): IAGP PMID:18682806; IMP PMID:21844367
- SOD1 (superoxide dismutase 1): ISO PMID:16844785
- AOC3 (amine oxidase copper containing 3): ISO PMID:18436961
- DLL4 (delta like canonical Notch ligand 4): treatment, ISO PMID:21063852
- VEGFA (vascular endothelial growth factor A): EXP from CTD PMID:16680105; ISO PMID:16723717; ISO PMID:19013152 | treatment, IDA PMID:20237252
- GLI1 (GLI family zinc finger 1): treatment, ISO PMID:21063852
- TYR (tyrosinase): IAGP from ClinVar PMID:11295837; IAGP from ClinVar PMID:1429711; IAGP from ClinVar PMID:25577957
- JAM3 (junctional adhesion molecule 3): treatment, ISO PMID:22323465
- TLR2 (toll like receptor 2): ISO PMID:20393111
- IL10 (interleukin 10): ISO PMID:16903779 | treatment, ISO PMID:22802947
- MMP13 (matrix metallopeptidase 13): IEP PMID:20700625; ISO PMID:20700625
- HIF1A (hypoxia inducible factor 1 subunit alpha): treatment, ISO PMID:21063852
- FGF2 (fibroblast growth factor 2): treatment, ISO PMID:10359334
- KDR (kinase insert domain receptor): ISO PMID:22997228 | treatment, IDA PMID:18436847; ISO PMID:12937991; ISO PMID:15249365; 1 more

Shown not to apply (1):
- HTRA1 : no association, IAGP PMID:19680273

Further genes annotated to more specific terms (5):
ELN C2 CRP SERPINE1 SMO
